Disease: Severe dementia
Species: Homo sapiens
Database: DisGeNET, all sources
UMLS: C3494652
Class: Mental or Behavioral Dysfunction

Score below 0.1, mostly text-mined (19):
ACHE, APOE, ALDH2, SERPINC1, BCHE, CASP1, COL17A1, IL1A, IL1RN, MTR, NFATC2, NFATC4, SERPINI1, KLK6, RAP1GDS1, TRBV20OR9-2, CDR3, RAPGEF5, JPH3
